Transcription factor: ARID3A (AT-rich interaction domain 3A)
Species: Homo sapiens
Database: ChEA3, GTEx co-expression library
Content: the 300 genes whose expression follows the factor's most closely across GTEx samples

Co-expressed genes (300):
LAT2, MOB3A, RAC2, TASL, BATF, PFKFB4, GPR132, LINC00528, LYN, TACC3, NCF1, PTPN22, NCF1C, PIK3CD, PTPN6, BTK, CD53, STK4, ARID3B, SASH3, SNX20, LMNB1, CRLF3, FERMT3, TLR6,
RINL, DOCK2, LAPTM5, ARHGAP30, PIK3CG, CXorf38, GRK6, TOP3A, VAV1, CORO1A, SP110, SCLT1, APOBEC3G, PLEK, DOK3, APBB1IP, SOWAHD, GPSM3, MYO1G, LCP1, DOK1, NCF1B, GMIP, MSL3, ST8SIA4,
ARL11, MICB, PLCG2, WAS, GPR65, ACAP1, LINC00877, IL2RG, RGS19, PIK3R5, RAB8A, ADAM8, ICAM3, CYB5R4, MX2, NMI, TRIM25, CWF19L1, RHOG, IFNAR2, PSMB9, NRROS, SNX11, CEACAM21, ZNF746,
COTL1, PIK3CD-AS1, ZNF101, STK10, RUBCNL, NAIF1, QTGAL, LY86, P2RY8, TREML2, IGFLR1, TNFRSF9, MEF2B, NCF2, ZNF267, RPS6KA1, IRF5, TSPOAP1-AS1, APOBEC3B, MTX1, MYD88, CD300A, GNGT2, XPO6, ZNF490,
SAMSN1, RIN3, CD86, ZDHHC18, ARHGDIB, LINC01841, BIN2, IL10RB, FGD3, C19orf38, CGAS, GPR141, ST3GAL2, NCF4, NCKAP1L, SIT1, GRB2, LSP1, HAUS8, LPXN, DUS2, CARD8-AS1, TLR1, C16orf54, MCTP2,
RNASET2, SPI1, CD48, ARHGAP9, RASGRP4, TLR9, LIMD2, SELPLG, TRIM21, CSK, PDE6G, HELB, ST20, CKLF, SLAMF6, BACC1, PPP4C, FGR, DEF6, CD37, ARPC1B, POU2F2, THEMIS2, NRM, SCIMP,
AP5B1, EVI2B, MXD3, LILRB3, PSTPIP1, C5AR2, GRAP, DLEU2, CYBC1, S1PR4, GMFG, IL27RA, LINC01410, AIM2, C3orf86P, SRPK1, NME8, HCK, RILPL2, APAF1, MEFV, SHKBP1, ANKRD44, SIRPB1, MIR3667HG,
CYTIP, ITGB2-AS1, PELATON, SIGLEC5, ADGRE2, DARS1-AS1, OSCAR, ALOX5, ZNF230, HCLS1, JAK3, UNC119, DHRS13, APOBEC3F, CFP, B9D2, TRIM34, SYK, ARRB2, PLXNC1, LILRA2, HVCN1, ELF4, SKAP1, IL17RA,
TPK1, LPAR2, CYTH4, TBXAS1, CLEC4A, STX11, CD300LF, MYO1F, CSF2RA, TRAF3IP3, LRRC25, NFE2, ADGRG3, TIPE2, RNF149, TNFRSF10C, FMNL1, IRAG2, RGL4, FRAT2, LILRA6, FADD, BAZ1A, PIK3AP1, LINC00426,
IGSF6, ITGB2, SPATA1, GIMAP2, FPR2, PGS1, RIPOR2, APOBEC3D, ARHGAP45, LINC01547, STXBP2, SLC15A4, APOBR, FUT7, COP1, SIGLEC14, FPR1, PPCDC, TMPPE, TNFSF13B, LINC00937, PEAK3, APOBEC3H, SLC16A3, SIGLEC9,
CHFR, HBB, PPP1R18, GRAP2, UNC13D, STK17B, SIGLEC7, BCL2A1, IL21R, RHOH, VASP, RNASEK, GLT1D1, WRAP53, TYROBP, VIM-AS1, RELT, IRF2, PTPN7, NIN, ISG20, ERI1, ITGAM, PTAFR, NFKBIE,
CSF2RB, SPN, PRAM1, SIRPB2, USB1, POLR1H, PILRA, ARHGAP15, NLRP12, IL12RB1, APOBEC3A, SMAP2, DHX34, LILRA1, CYBA, H2AC11, ZNF18, WDFY4, DUSP18, UBE2J1, CEACAM3, CBL, IKZF1, ZNF586, SRGN
